Organism: Homo sapiens
Source: miEAA, miRTarBase mature

microRNAs (17):
hsa-miR-1262, hsa-miR-3652, hsa-miR-3692-5p, hsa-miR-4430, hsa-miR-4505, hsa-miR-4701-3p, hsa-miR-544a, hsa-miR-5589-5p, hsa-miR-5787, hsa-miR-6071, hsa-miR-647, hsa-miR-6736-5p, hsa-miR-6738-3p, hsa-miR-6776-5p, hsa-miR-6828-3p, hsa-miR-6842-3p, hsa-miR-93-3p

microRNA set: MSH5
